Curated gene-disease associations, DisGeNET
Organism: Homo sapiens

Hennekam lymphangiectasia-lymphedema syndrome: CCBE1, FAT4, ADAMTS3
Henoch-Schoenlein Purpura: C3, PLAU
Heparin cofactor II deficiency (disorder): SERPIND1
Hepatic Adenomas, Familial: HNF1A
Hepatic Fibrosis, Congenital: TMEM67, CC2D2A, IFNL3
Hepatic Vein Thrombosis: F5, JAK2
Hepatic Veno-Occlusive Disease: CSF3, OCLN
Hepatic ductular hypoplasia: JAG1, NOTCH2
Hepatic methionine adenosyltransferase deficiency: MAT1A, AHCY, GNMT
Hepatic venoocclusive disease with immunodeficiency: SP110
Hepatitis C, Chronic: IFNA2, HP, ITGB6
Hepatoerythropoietic Porphyria: UROD
Hepatorenal Syndrome: HMOX1, EDN1
Hepatosplenomegaly: PPP1R21
Hereditary Angioedema Type I: SERPING1, C1S
Hereditary Angioedema Type II: SERPING1, C1S
Hereditary Angioedema Type III: F12
Hereditary Angioedema Types I and II: SERPING1, C1S
Hereditary Antithrombin Deficiency: SERPINC1
Hereditary C1 esterase inhibitor deficiency - deficient factor: SERPING1
Hereditary C1 esterase inhibitor deficiency - dysfunctional factor: SERPING1
Hereditary Cerebral Amyloid Angiopathy, Icelandic Type: CST3
Hereditary Chorea: NKX2-1, CACNA2D2
Hereditary Coproporphyria: CPOX
Hereditary Diffuse Leukoencephalopathy with Spheroids: CSF1R, AARS2
Hereditary Factor V Deficiency: F5
Hereditary Factor XI Deficiency: F11
Hereditary Factor XIII Deficiency: F13A1, F13B
Hereditary Leiomyomatosis and Renal Cell Cancer: FH
Hereditary Melanoma: CDK4, CDKN2A
Hereditary Motor Neuronopathy: SMN1, SMN2, TRPV4
Hereditary Multiple Exostoses: EXT1, EXT2, PTPN11
Hereditary Myopathy with Early Respiratory Failure: TTN
Hereditary Opalescent Dentin (disorder): DSPP
Hereditary Papillary Renal Carcinoma: MET
Hereditary Sensory and Autonomic Neuropathy Type Ie: DNMT1
Hereditary angioedema with normal C1 esterase inhibitor activity: F12
Hereditary clubbing: HPGD, SLCO2A1
Hereditary corneal dystrophy: VSX1
Hereditary factor II deficiency disease: F2
